# Arthritis, Rheumatoid

Organism: Homo sapiens
Source: Enrichr library PhenGenI Association 2021
Set type: genes mapped to variants associated with a trait
Resource: https://www.ncbi.nlm.nih.gov/gap/phegeni

Genes (276):
RPP14, CASTOR1, GALNT18, TRN-GTT2-2, RNA5SP309, MDGA2, CCNG2, FLI1, RCHY1, PTPRM, IL2, CD83, IFNGR2, SH2B3, BTNL2, PKD1L3, WDR27, CD226, PDE3A, DDX10P1, ANKRD55, CDK5RAP2, REL, SORL1, PHTF1,
GRM5, ANXA3, ALPL, APOM, IL2RB, PHF19, RIT2, FAM167A, BTF3L4P3, USF1P1, PRKCQ-AS1, SLC6A11, LINC00536, GTSCR1, CCL21, LINC00323, GATA3, AIRE, C1QTNF6, HLA-DQA1, MTRNR2L5, UBE2L3, ARL15, KCNIP4-IT1, ICAM3,
CDH12, PRR5L, ATG5, TYK2, TRG-TCC4-1, NEFHP1, NEUROD2, LINC02898, LINC01483, GAPDHP64, FGD4, MIR4719, MIR6090, CTLA4, YDJC, RNPS1P1, SESN3, MRPS35P1, FGFR3P2, ANO8, CBLN2, ZNF175, MIR4464, SMIM21, SUOX,
ENOX1, HLA-DRB9, LINC00924, CD40, IL21, STAG1, CLNK, PHACTR3, SLCO1C1, CXCR5, NLRP10, BICD1, NR2F2-AS1, CDC42EP3, ZNF365, CCR6, ARID5B, CDH18, NPM1P33, JDP2, TRY-GTA12-1, P4HA2-AS1, CDK12, LINC01104, BLTP1,
LINC00977, PPM1L, DPP4, RASGRP1, SALL3, DDA1, RPL19P1, KIF5A, HLA-DRB1, FADS2, COG6, GFRA1, BLK, CSF2, QPCT, RPS19P3, XTBD1P3, SETP16, RPS14P10, RPL23AP8, PSMA4, PDE2A, RPS12P4, FTLP9, HPRT1P2,
TPD52, YPEL5, PLCL2, CD247, MIR4510, RUNX1-IT1, N4BP1, RPSAP42, PRDM1, SPSB1, HLA-DRB6, VPS37C, MTCO3P1, CLYBL, MRPS36P1, BATF, GDAP1, NFYAP1, AFF3, GABARAPL3, IL6R, GUCY1B2, LBH, CSMD2, PADI4,
KRT18P39, TMEM17, HLA-DQA2, TRAF1, ARHGEF3, LINC00452, IGFBP1, ADGRA3, LINC00298, MAP3K7, TEC, LOC101927437, NFIA, LGMNP1, EBF4, EOMES, ANAPC4, MTF1, GUSBP1, HSPA8P14, RAD51B, RTKN2, HMGN1P2, COX6CP4, RABEP1,
SFTPD, UBASH3A, SYNGR1, MMEL1, IL2RA, TNFRSF9, SV2B, MECP2, PRKCB, STAT4, PTTG1, LOC730100, PLD4, MRPL35P1, SMTNL2, ETFA, LINC01020, IRF5, TNPO3, PTPN2, OR10A3, CD200R1, RPLP1, RNY4P14, LOC100130476,
BMPR1AP2, TRAF6, ZNF516, ARL14, JAZF1, ACOXL, BAG6, TSBP1, CICP20, ZC3H7A, LOC399716, SPRED2, NFKBIE, PTPN22, GRHL2, MIR548F1, HLA-DRB5, OS9, HLA-S, LINC01029, CD28, LOC100130458, PRKCH, RPL34P3, FLACC1,
YRDCP3, MIR6774, TRPS1, WDFY4, LINC00709, PPIL4, FNDC1, UTS2, RBPJ, RPL19P11, NACA4P, EXOC2, SONP1, PGBD4P8, TUBB6P1, TPT1P1, GEMIN8P1, MIR3659, SMIM20, GMCL2, GCH1, IRF4, TXNDC11, LINC01082, GSDMB,
LINC00824, FCRL3, NIFKP2, MIR5708, MIR5681A, ZPBP2, MIR5192, MICA, IRX1, LOC101928156, RPS15AP22, ARL2BPP6, TNFAIP3, TRHDE, CDK6, CD200R1L, CNTNAP4, LOC100506023, LINC00706, ZNF774, MACIR, TAGAP, MIR3142, RNA5SP299, HLA-DQB1,
FAM107A
